Gene set: SKIN AGING (MICROTOPOGRAPHY MEASUREMENT)
Species: Homo sapiens
Database: Enrichr library GWAS Catalog 2025
Set type: genes mapped to variants associated with a trait
Resource: https://www.ebi.ac.uk/gwas

Genes (13):
CERS6 DOK6 ERBB4 IRF4 MC1R MFHAS1 OR6B2 RBM43 SLC36A2 SLC45A2 TMEM45A USP49 ZNF518B
